Organism: Xenopus laevis
Source: Alliance of Genome Resources disease annotations
Evidence codes: IEA electronic annotation

Associated genes (1):
- anapc2.L (anaphase promoting complex subunit 2 L homeolog): marker via orthology, IEA based on ANAPC2 (Hsa)

Disease: lung adenoma
A lung benign neoplasm that derives from glandular epithelial cells.
Identifier: DOID:5386
Synonyms: adenoma of lung; pulmonary adenoma
Parent terms: is a lung benign neoplasm; is a adenoma
